ARL6IP1 (Homo sapiens): relations recorded in MSigDB transcription factor motif sets

ARL6IP1 has its expression controlled by CUX1; HNF4A; LEF1; NR2F2; ONECUT1; PITX2; PPARA; RORA; VDR.